Structure: nucleus of the posterior recess
Species: Danio rerio
Database: Alliance of Genome Resources curated wild-type expression
Description: A diencephalic nucleus that is part of caudal periventricular hypothalmus surrounding the posterior recess of the third ventricle.
Identifier: ZFA:0005340
Parent terms: is a diencephalic nucleus; part of caudal periventricular hypothalamus
Aspect: zebrafish anatomy

Genes expressed here (6):
- th (tyrosine hydroxylase): (Juvenile:Days 30-44, RNA in situ) PMID:20017209
- pgr (progesterone receptor): (Adult, RNA in situ) PMID:22140581
- adcyap1a (adenylate cyclase activating polypeptide 1a): (Adult, immunohistochemistry) PMID:19235874
- cxcr4a (C-X-C motif chemokine receptor 4a): (Adult, RNA in situ) PMID:21031556
- th2 (tyrosine hydroxylase 2): (Juvenile:Days 30-44, RNA in situ) PMID:20017209
- slc6a3 (solute carrier family 6 member 3): (Juvenile:Days 30-44, RNA in situ) PMID:20017209
